Regulator: Irf6 (interferon regulatory factor 6)
Species: Mus musculus
Database: RegNetwork

Targets (39):
H2-Q1 Icam1 Fdft1 Pml Fcgr1 Trp63 2410137M14Rik Irf2 Oas1e H2-M1 Mt2 H2-M10.3 Irf7 H2-M10.6 Irf9 Oasl1 H2-M11 H2-M3 Slc7a5 H2-Q4 Oas1d Irf8 H2-M9 Vcam1 B2m
H2-Aa Oas1f H2-K1 Cd44 H2-M10.1 Irf5 Oas1h H2-M10.5 Oas3 Irf1 Stat1 Gbp2b Matn2 Irf4
